MHRT (myosin heavy chain associated RNA transcript)
Homo sapiens, LncTarD

Positively regulated targets (2):
- KLF4 (KLF transcription factor 4): Cardiac hypertrophy, ceRNA(miR-145a-5p), cardiac hypertrophy(-); PMID 31982428
- ROCK2 (Rho associated coiled-coil containing protein kinase 2): Gastric cancer, ceRNA(miR-4529-5p), growth(+);cell migration(+);cell invasion(+); PMID 31273599
